Organism: Rattus norvegicus
Source: Gene Ontology annotations
Aspect: biological process
Evidence codes: IBA biological aspect of ancestor; IEA electronic annotation; ISO sequence orthology; ISS sequence or structural similarity

Genes annotated directly (7):
- Popdc1 (popeye domain cAMP effector 1): involved in, ISS; IBA; ISO
- Srf (serum response factor): acts upstream of or within, ISO
- Dsp (desmoplakin): acts upstream of or within, ISO | involved in, ISS; ISO
- Dsc3 (desmocollin 3): involved in, IEA
- Popdc3 (popeye domain cAMP effector 3): involved in, IBA
- Ihh (Indian hedgehog signaling molecule): acts upstream of or within, ISO
- Ctnna1 (catenin alpha 1): acts upstream of or within, ISO

Genes annotated directly: involved in, IEA; ISO (5):
Camsap3, Dsc2, Dsg1, Itgb5, Kifc3

Genes annotated directly: involved in, ISO (4):
Vcl Pkp3 Plekha7 Serpinb8

Further genes annotated to more specific terms (4):
- Cyp1b1 (cytochrome P450, family 1, subfamily b, polypeptide 1)
- Kit (KIT proto-oncogene receptor tyrosine kinase)
- Ccn3 (cellular communication network factor 3)
- Thbs4 (thrombospondin 4)

GO term: epithelial cell-cell adhesion
The attachment of an epithelial cell to another epithelial cell via adhesion molecules.
Identifier: GO:0090136
Parent terms: is a cell-cell adhesion
Child terms with annotated genes: endothelial cell-cell adhesion (3); melanocyte adhesion (1)
